Organism: Homo sapiens
Source: Harmonizome dataset HMDB Metabolites of Enzymes
Set type: metabolite
Association: protein-metabolite associations by manual literature curation
Measurement: association by literature curation

Genes (30):
LIPF, LIPE, PNLIP, MGLL, LIPA, LIPC, PNPLA2, PNPLA3, LIPG, DGAT2, PNLIPRP2, PLB1, MOGAT3, DGAT1, GPAT3, MTTP, PNLIPRP1, MOGAT2, CPT1B, P4HB, MOGAT1, CPT1A, CES1, APOC2, LPL,
PLIN4, CEL, CPT2, PNLIPRP3, PNPLA4

Set: TG(16:0/16:1(9Z)/20:1(11Z))[iso6]
Link: http://www.hmdb.ca/metabolites/HMDB05378
